IOX2
Homo sapiens, Probes & Drugs

Targets (4):
- KDM2A (lysine demethylase 2A): inhibitor; biochemical pActivity 7.28
- EGLN1 (egl-9 family hypoxia inducible factor 1): inhibitor; biochemical pActivity 7.66
- KDM5C (lysine demethylase 5C): inhibitor; biochemical pActivity 6.8
- A085R: cellular pActivity 5.07
